Transcription factor: BHLHE41 (basic helix-loop-helix family member e41)
Species: Homo sapiens
Database: ChEA3 tissue library, hematopoietic
Content: genes co-expressed with the factor in samples of this tissue

Co-expressed genes (300):
PCDH7, FSCN1P1, P2RY1, GAS1, RP11-53M11.5, LRRC46, ZNF300P1, PSAT1P4, CXADRP2, RP11-403B2.10, RP11-183E9.2, GATM, HNRNPLP2, NKX2-1, TRIL, MATN4, RPL5P14, PRDM8, CT45A5, RP3-522P13.2, SSC4D, CT45A10, AC074338.4, GNRHR, SLC39A13,
TRBV26OR9-2, PPP1R9A, SIRAL1, EFCAB14, KRTAP5-5, CENPVL1, RP11-141O19.1, KRTAP5-7, GS1-115G20.2, PTAFR, NKAPL, GDF11, RP11-1180F24.1, AC004985.12, BMS1P7, RP11-177A2.5, SCGB1D4, PCDHGB3, ZHX3, OR2L6P, DPRXP1, GOLGA8T, PLA2G4A, KRT17P2, NUAK2,
PTPN20, HOXA9, PEX5L, RP11-1072N2.4, PLA2G2A, RP11-745I13.1, HOXA5, TSPAN8, RP11-438F14.10, CT45A1, COL9A2, ADORA2BP1, FBXW11P1, RP11-176H8.1, ZNF335, UGT2A3, SCGB1D2, BMI1, TTLL11, TRPC2, HSH2D, CCDC110, AVP, ZNF676, AIG1,
PPP1R2P10, RPL7P16, OR51B5, IGLL5, AC012314.19, IGLV2-11, PARM1, FDX2, KBTBD4, RPL9P3, TGIF1P1, DPY19L2P5, RP11-93O17.1, ATP5PDP1, RP11-1267H10.1, IGLV2-14, TNFRSF17, RPS7P2, SF3B3, MARK2P15, TLE4, IGLV2-28, RP11-295P22.2, GPRC5D, GNL1,
OR2J4P, IGKV1-17, AMPD1, IGKV1D-33, IGHV3-49, SCNN1B, IGKV1-6, IGHV1OR15-2, MYL2, IGKV1OR2-108, IGLV1-47, IGHV3-63, IGHV3-48, IGKV1-39, IGKV3D-11, IGKV3OR2-268, IGHGP, TNFSF15, IGLV3-16, IGKV1D-8, ACP3, CH17-60O17.7, IGKV1-16, IGLC1, IGKV2OR22-4,
IGKV3-7, IGHV3-25, IGLV2-23, IGHV2-26, IGLV1-36, IGKV2-30, RP11-147K6.1, IGLV2-34, IGLV6-57, IGHV1-67, IGLV2-8, IGKV1-27, IGHV2-5, RP11-812E19.14, MYH1, IGKV2D-29, CH17-224D4.1, IGLV3-10, IGHV3OR16-16, IGLV5-45, AP000641.1, AC009286.1, IGKV3D-15, RFPL3, IGHV1-69,
ARAP3, IGLV1-62, IGKV1-9, IGHG3, IGLV1-44, IGLV2-33, SLC45A2, IGLV5-48, IGHG4, IGHV3-52, IGKV1-12, IGHV3-16, IGLV1-51, OR4P4, MLLT6, IGKV1OR22-1, PLAG1, IGKV2OR2-1, IGKV4-1, RAP1BP3, IGLC6, IGKV2-40, IGHV1-24, IGHV3-75, OR4C6,
MTND1P24, IGHV3-15, IGHV3-43, IGKV1-5, RP11-106M3.2, DERL3, NXPE4, IGLV4-60, GOLGA7B, UGT2B17, IGHV3-35, CT45A9, IGHV3OR16-13, IGKV2D-28, IGHG2, IGHV3OR16-8, IGKV1D-17, IGKV3D-20, IGLV2-18, IGLV1-40, SKIDA1, IGLV1-50, IGKV1D-42, AC233755.2, IGKC,
LAS1L, IGHG1, IGLV4-69, HSPE1P3, IGLV3-21, IFT140, IGHV3OR16-9, IGHV3-23, TPTE2, IGKV2D-18, IGHV1-18, IGHV3-7, MST1L, STEAP1, IGHV1OR15-9, IGKV1D-27, IGKV2OR2-8, IGKV2OR2-2, IGHV3-74, IGHV3OR15-7, PATE3, IGKV3-15, IGHV1-46, RPL9P31, IGHV7-34-1,
IGKV1-8, IGHV3-60, IGKV2D-40, IGKV1OR2-11, IGKV1OR2-9, IGHV4-59, IGHV3-33, IGLV3-32, CH17-212P11.4, IGKV1D-32, IGKV1D-37, NLRP7, IGHV3-36, SOWAHA, IGLC7, IGKV5-2, IGHV3OR16-15, IGHV3-62, CWH43, KB-288A10.19, RP11-1018J11.1, AC096579.13, IGLV7-43, IGKV1OR9-1, IGHV3-11,
IGLV1-41, IGLV2-5, IGKV1D-16, PABPC1L2B, IGLV3-6, IGHV3-47, IGKV1OR2-1, RP11-697N18.3, IGHV3-6, IGLV3-1, IGKV1D-43, IGKV1OR2-3, IGKV1OR22-5, IGKV1-13, IGHV3-20, IGHV6-1, IGKV6-21, RP11-689E3.2, IGKV3-31, IGHV1OR16-1, IGHV4-4, BMP5, IGHV3-30, IGKV1-35, IGHV2-70,
IGKV1OR10-1, IGLCOR22-1, MID2, AC136616.2, IGKV1OR-2, IGKV2OR22-3, NEFH, STEAP1B, IGHV1OR15-6, IGKV3D-7, IGKV1D-13, AC233755.1, IGLV10-54, MUC13, IGHV3OR16-12, IGHV1-2, IGLVI-56, IGHV7-27, IGHV5-51, IGLV3-29, IGHV3-38, IGHV3-72, RP11-812E19.9, CT45A3, IGHV4-61
